Fanconi anemia complementation group O
Drosophila melanogaster, Alliance of Genome Resources disease annotations

A Fanconi anemia that has material basis in homozygous mutation in the RAD51C gene on chromosome 17q21-q24.

Identifier: DOID:0111096
Synonyms: FANCO
Parent terms: is a autosomal recessive disease; is a Fanconi anemia
Evidence codes: IEA electronic annotation

Associated genes (1):
- spn-D (spindle D): implicated via orthology, IEA based on RAD51C (Hsa)
